Organism: Homo sapiens
Source: Probes & Drugs

Targets (11):
- NPC1 (NPC intracellular cholesterol transporter 1): biochemical pActivity 5.25
- RORC (RAR related orphan receptor C): biochemical pActivity 5.5
- MEN1 (menin 1): biochemical pActivity 4.55
- MAPT (microtubule associated protein tau): biochemical pActivity 4.95
- ERVW-1 (endogenous retrovirus group W member 1, envelope): biochemical pActivity 4.77
- PF3D7_1443900: biochemical pActivity 5.94
- POLB (DNA polymerase beta): biochemical pActivity 4.15
- RAB9A (RAB9A, member RAS oncogene family): biochemical pActivity 5.55
- GAA (alpha glucosidase): biochemical pActivity 4.45
- KMT2A (lysine methyltransferase 2A): biochemical pActivity 4.55
- GFER (growth factor, augmenter of liver regeneration): biochemical pActivity 5.7

Compound: PD232905
